GO term: intracellular cholesterol transport
Species: Gallus gallus
Database: Gene Ontology annotations
Description: The directed movement of cholesterol, cholest-5-en-3-beta-ol, within cells.
Identifier: GO:0032367
Parent terms: is a cholesterol transport; is a intracellular sterol transport
Child terms with annotated genes: receptor-mediated endocytosis involved in cholesterol transport (1); vesicle-mediated cholesterol transport (4); lysosome to ER cholesterol transport (3)
Aspect: biological process
Evidence codes: IBA biological aspect of ancestor; IEA electronic annotation; ISS sequence or structural similarity

Genes annotated directly (3):
- LOC112532644 (steroidogenic acute regulatory protein, mitochondrial-like): involved in, IBA
- STAR (steroidogenic acute regulatory protein): involved in, IBA; IEA; ISS
- RELCH (RAB11 binding and LisH domain, coiled-coil and HEAT repeat containing): involved in, IEA; IBA

Genes annotated directly: involved in, IEA (11):
- VPS4A (vacuolar protein sorting 4 homolog A)
- GRAMD1C (GRAM domain containing 1C)
- STARD4 (StAR related lipid transfer domain containing 4)
- OSBP (oxysterol binding protein)
- OSBPL2 (oxysterol binding protein like 2)
- SERAC1 (serine active site containing 1)
- ABCA1 (ATP binding cassette subfamily A member 1)
- NPC1 (NPC intracellular cholesterol transporter 1)
- GRAMD1B (GRAM domain containing 1B)
- ABCG1 (ATP binding cassette subfamily G member 1)
- NPC2 (NPC intracellular cholesterol transporter 2)

Further genes annotated to more specific terms (7):
LDLRAP1, PIP4K2A, RAB7A, RILP, TPCN2, VPS53, VPS54
